# combined oxidative phosphorylation deficiency 9

Organism: Xenopus laevis
Source: Alliance of Genome Resources disease annotations
Evidence codes: IEA electronic annotation

A combined oxidative phosphorylation deficiency that has material basis in homozygous or compound heterozygous mutation in the MRPL3 gene on chromosome 3q22.1.

Associated genes (2):
- mrpl3.S (mitochondrial ribosomal protein L3 S homeolog): implicated via orthology, IEA based on MRPL3 (Hsa)
- mrpl3.L (mitochondrial ribosomal protein L3 L homeolog): implicated via orthology, IEA based on MRPL3 (Hsa)

Identifier: DOID:0111472
Synonyms: COMBINED OXIDATIVE PHOSPHORYLATION DEFECT TYPE 9; COXPD9; MRPL3-RELATED CONDITION
Parent terms: is a autosomal recessive disease; is a combined oxidative phosphorylation deficiency
